Organism: Xenopus tropicalis
Source: Alliance of Genome Resources disease annotations
Evidence codes: IEA electronic annotation

Associated genes (2):
- krt61 (keratin 61): implicated via orthology, IEA based on KRT5 (Hsa)
- krt78.9 (keratin 78, gene 9): implicated via orthology, IEA based on KRT5 (Hsa)

Disease: epidermolysis bullosa simplex 2F with mottled pigmentation
An epidermolysis bullosa simplex characterized by generalized blistering with mottled hyper- and hypopigmentation of the skin that has material basis in heterozygous mutation in the keratin-5 gene (KRT5) on chromosome 12q13.13.
Identifier: DOID:0111346
Synonyms: EBS2F; EBSMP; epidermolysis bullosa simplex-MP; epidermolysis bullosa simplex with mottled pigmentation; speckled hyperpigmentation, palmo-plantar punctate keratoses and childhood blistering; speckled hyperpigmentation with punctate palmoplantar keratoses and childhood blistering
Parent terms: is a autosomal dominant disease; is a epidermolysis bullosa simplex
